Compound: dyclonine
Species: Homo sapiens
Database: DSigDB
Evidence: PubChem bioassay activity

Targets (7):
- ALDH1A1 (aldehyde dehydrogenase 1 family member A1): Potency 0.2239 uM; Potency 0.7942 uM
- CYP1A2 (cytochrome P450 family 1 subfamily A member 2)
- CYP2C9 (cytochrome P450 family 2 subfamily C member 9): Potency 2.5119 uM
- CYP2D6 (cytochrome P450 family 2 subfamily D member 6 (gene/pseudogene)): Potency 5.0119 uM
- EHMT2 (euchromatic histone lysine methyltransferase 2): Potency 3.1623 uM
- GMNN (geminin DNA replication inhibitor): Potency 11.3743 uM
- VDR (vitamin D receptor): Potency 3.9811 uM
